Organism: Homo sapiens
Source: Probes & Drugs

Targets (12):
- SCN11A (sodium voltage-gated channel alpha subunit 11): blocker, inhibitor; drug target
- SCN7A (sodium voltage-gated channel alpha subunit 7): blocker, inhibitor; drug target
- SCN1A (sodium voltage-gated channel alpha subunit 1): biochemical pActivity 4.29
- SCN8A (sodium voltage-gated channel alpha subunit 8): blocker, inhibitor; drug target
- SCN2A (sodium voltage-gated channel alpha subunit 2): biochemical pActivity 4.29
- SCN3A (sodium voltage-gated channel alpha subunit 3): biochemical pActivity 4.29
- AMPC: biochemical pActivity 5.6
- SCN4A (sodium voltage-gated channel alpha subunit 4): blocker, inhibitor; drug target
- SCN5A (sodium voltage-gated channel alpha subunit 5): blocker, inhibitor; drug target
- SCN10A (sodium voltage-gated channel alpha subunit 10): blocker, inhibitor; drug target
- SCN9A (sodium voltage-gated channel alpha subunit 9): blocker, inhibitor; drug target
- HTR1A (5-hydroxytryptamine receptor 1A): biochemical pActivity 5.72

Compound: ARTICAINE
